dopamine receptor signaling pathway (GO:0007212)
Caenorhabditis elegans, WormEnrichr library Coexpression Predicted GO Biological Process 2018

Set type: genes predicted for the term from their co-expression with genes already linked to it

Genes (200):
amt-3, tag-180, F54C9.7, grk-2, zfh-2, dyc-1, trk-1, flp-1, unc-36, F21D12.3, bug-1, eat-4, egl-47, gpa-3, egl-21, klu-2, dop-2, ckk-1, gpa-7, mgl-3, egl-2, tbc-8, sta-1, twk-17, flp-9,
gbb-2, unc-43, npr-16, dop-3, gpcp-1, olrn-1, ptp-3, ser-2, tom-1, gar-1, flp-18, unc-103, unc-13, snn-1, unc-18, glr-1, dyn-1, unc-2, abts-3, cdk-14, dop-5, frm-3, sem-4, daf-37, cwp-5,
kin-29, dlk-1, unc-53, gar-2, zag-1, sulp-1, egl-8, ida-1, nlp-1, mapk-15, K09E9.4, glr-3, rab-37, nca-2, mec-7, daf-5, rbf-1, npr-27, jph-1, snt-1, syd-1, lin-14, unc-49, egl-36, klu-1,
gnrr-4, lin-2, unc-7, cpna-4, unc-77, lgc-38, lad-2, lgc-57, trp-2, ceh-24, tmc-1, glc-3, lgc-46, aat-5, marc-5, clip-1, snt-7, pdfr-1, ncx-4, scd-2, cal-4, mec-18, mgl-2, pde-3, acr-19,
tyra-3, dop-1, unc-104, cha-1, cccp-1, M03C11.1, cmk-1, ubc-21, tax-6, hif-1, acy-1, gar-3, saeg-1, twk-43, cab-1, egl-19, lgc-39, unc-16, mec-1, pde-1, ptl-1, exc-7, aex-3, kin-1, unc-25,
lgc-56, ckr-2, snet-1, snt-3, lgc-50, ceh-18, hda-4, unc-41, unc-10, unc-80, slo-1, unc-58, unc-73, mec-4, kin-2, unc-9, unc-64, nlg-1, cfi-1, gpa-2, nlp-14, aex-6, svh-5, hlh-30, slo-2,
mec-9, rimb-1, cho-1, sol-1, sad-1, che-12, unc-79, gcy-15, rga-6, tpa-1, sng-1, pde-4, plc-1, dgk-1, ccb-1, rab-3, lgc-58, lgc-41, ubc-17, unc-14, B0198.3, kcc-2, npr-18, npr-3, irk-1,
kvs-1, mec-2, camt-1, cpna-5, unc-47, trp-1, kcnl-2, jnk-1, sbt-1, tbc-16, glr-5, unc-17, unc-31, cdka-1, lite-1, lron-14, cat-1, qui-1, F10E7.9, madd-4, acy-2, egl-3, snt-4, avr-14, gbb-1
